# age related macular degeneration

Organism: Saccharomyces cerevisiae S288C
Source: Alliance of Genome Resources disease annotations
Evidence codes: IEA electronic annotation

A degeneration of macula and posterior pole that is characterized by a loss of vision in the center of the visual field (the macula) resulting from damage to the retina and resulting in blurring of the sharp central vision.

Associated genes (1):
- NMA111 (Nma111p): implicated via orthology, IEA based on HTRA1 (Hsa)

Further genes annotated to more specific terms (4):
YHP1, ELO3, RAD26, AYR1

Identifier: DOID:10871
Synonyms: age related maculopathies; age related maculopathy; senile macular degeneration; senile macular retinal degeneration
Parent terms: is a autosomal dominant disease; is a degeneration of macula and posterior pole
Child terms with annotated genes: Stargardt disease (2); age related macular degeneration 6 (1); age related macular degeneration 7 (1); age related macular degeneration 5 (1)
